# NCI-H1963

Organism: Homo sapiens
Source: Harmonizome dataset COSMIC Cell Line Gene Mutation Profiles
Set type: cell line
Association: gene-cell line associations by mutation of gene in cell line
Measurement: gene mutation by data aggregation

disease: carcinoma; small cell lung cancer (Cell Line Ontology, CLO_0008034)

Genes (538):
LRRC8E, RASSF2, ARHGAP6, NSUN6, ZNF486, S1PR2, NELFE, DST, GOLGA8H, FAM90A1, RFPL1, NINL, ESCO1, TMEM82, NUP37, OR10S1, ZNF554, GTF2B, KMT2C, AHNAK2, SEMA6C, KCNH5, SLFN5, LRRIQ4, ABTB3,
TYRP1, BCL7A, TMEM18, MON1B, ADGRB3, B4GALT4, ACAN, TP53, QTRT1, GAGE2B, TBC1D14, AMPH, NUP153, ANKRD36C, TRAPPC1, LRP1B, JMY, ABCA5, EID1, AMER3, DHTKD1, OASL, PIK3CG, DHX33, ZNF462,
TMOD4, DPPA2, APEX2, TRIM49B, KCNJ1, TXNDC16, VCF2, RPGR, SMARCA1, TRPM4, ZNF510, NPR1, KRTAP5-2, CHD4, KIAA0232, TRPV3, OR10G2, CEP170, RIMS2, OLFML2A, TULP1, HYDIN, HOXD4, OPRL1, MYH11,
PSMA5, OR14I1, KCNH7, LIG4, ALKBH3, ATXN3, ACACB, POLA1, RB1, AVL9, SHROOM4, CA2, AEBP1, ERBIN, EIF2AK3, ERCC5, ERI3, LAMA5, BCL9, HAPLN1, SLC16A5, CHST5, CCIN, MUC19, NECTIN1,
CACNA1E, MARCHF4, ADAM21, ATP6V0D2, GABBR1, PLXNA2, PCDHGA10, AKNA, SCN2A, HLA-B, PCDHB10, DMD, TIGIT, CHEK2, AASDH, BICRAL, FAM169A, IGSF22, APBB1IP, LRRC15, SNAP91, CSMD1, PGM3, MRPL55, RAI2,
PCDHA6, MACF1, DCX, GHR, MUC5AC, TNRC18, SLC44A1, LCT, RTP2, PCDH11X, HMCN1, OR5D3, TRPM6, SFI1, OR2J1, SERPINA3, POLR1B, MYCBP2, RBM42, CHRNE, PKHD1, LGMN, AARS2, ZFAND5, ZNF26,
PRDM15, EPHA6, POTEF, EIF3B, DCDC2, BPIFC, ERMN, PRPS1L1, KIAA1671, KRTAP21-2, CYFIP2, PRKCA, S100A4, ATP5F1B, VEZT, RSPH6A, DYNC2H1, RAVER1, RNF121, SUN5, FAM81B, POLR1A, TRUB1, AP4S1, TRIM42,
CDH8, SART3, MOCS3, GMIP, PCNX1, FN1, CCDC18, OR51L1, FAT1, REG3A, PRKAB1, MTHFR, TMEM126B, ZNF585B, SLC12A3, OR10X1, DENND4C, ZC3H6, IL20RA, NCAM2, ZNF84, MUC4, WNT11, AFF3, SORD,
SYK, NUDT7, TREX1, LRPPRC, ADAMTS10, HEATR1, ADRA1A, BBX, ACTB, DDHD1, OR4D11, PLEKHG4, YIF1B, PXDNL, CPED1, STK31, LMNA, LILRA4, GAD2, SLC6A20, SPDEF, KRTAP10-7, CHRM3, JPH4, ZP1,
SLCO5A1, USH2A, PCDH11Y, LRRC7, AQP6, THAP3, HNRNPLL, EPB41L1, AKT1, OR8B2, ANO9, OGDHL, GIN1, EVPL, MOCS2, POM121L2, FEZ2, TRIM66, SAA3P, DBF4, ASPH, FER1L5, FHOD1, SLC9C1, DPP6,
RPTN, AMBRA1, ZNF433, RP1L1, HLA-DQB2, KRT3, MTMR1, SCOC, KIDINS220, KRTAP4-2, CARMIL2, CHD9, MTO1, AKAP8L, NFATC3, SCML2, MOB1B, WHR1, FGD4, PA2G4, KIF16B, LRRK2, LILRA6, PPP1R9A, ANLN,
DDX12P, ZNF788P, PDE4B, LELP1, CLVS2, OR51A4, PRDM2, MATCAP1, FAM157A, CCDC74B, SCAND3, PKP2, COBLL1, SULF2, ZNF251, SLC38A1, ECPAS, PLA1A, PTPRO, PPIC, ADGRL3, SLC6A17, TUT7, CAST, CANX,
MUC5B, MANBA, CLTCL1, ITGA8, OR2H1, HCN1, LBR, MYO9A, TTN, LINGO2, KRT23, TSLIG3A, FAT4, SRGAP2, FAM171A2, SLCO4A1, PRB3, ZNF268, TLR8, NOX5, FCRLA, NOTCH2, S1PR1, TMEM132D, ZNF195,
TUBB1, CD5L, SACK1C, CIITA, PAN3, POLD2, EPB41L4A, GGT1, TPCN1, HSPA8, HMGB1, KDR, EXOC5, RSPO3, CPNE4, KLRG2, FRYL, GPM6A, FAM149A, ROS1, EFHC1, UBAC1, OR5AK2, HAP1, TMEM8B,
SLC17A7, FAM90A20, ZBTB39, NHSL3, FLG2, POLR3A, LYST, KALRN, NRBF2, KRTAP13-2, SACK1F, TRIM16L, MAP10, CHMP4A, CAMTA2, DCAF4L2, SLC34A1, CERS2, LRRC24, CSNK1A1L, LTF, CALN1, AVIL, PRSS16, FAT3,
REV1, PPP1R16A, HSPA6, PGM5, SAGE1, UGT2B11, EYS, MYO1D, CYP1A2, DCBLD1, POLG, CHD3, RILPL2, CRACD, KRTAP4-6, SMG1, GABRE, SLC35F2, MS4A6A, FLG, NUDCD1, DLGAP2, RORB, EPS8L1, SELENON,
CABIN1, PKD1L2, ZNF574, ANXA5, LILRB3, SMCR8, MOSPD2, ACBD5, BCAT1, ZFP3, RUNDC3B, DDX23, MUC12, UNC80, CENPF, ALS2, MUC16, KLHL36, DMP1, SNX14, GPC5, TFR2, DYNLT4, PARM1, LRRC30,
NTN5, BLTP3B, STEAP2, PRIM2, RNF111, OR4S1, HSPB6, HDAC9, ANKRD30A, DOCK2, DPY19L4, CFI, FHIT, COP1, UGT2B4, SEC24B, GABRA4, TMPRSS13, ABCG4, L1CAM, CBLIF, LLPH, SLC22A25, KRT13, MEGF11,
OR4K14, CCR2, XAF1, VWF, RGPD3, DGKB, MGAM, KLHDC7A, MYEF2, HEPHL1, SYCP1, OR1L1, SUPT20H, STARD6, SHISA9, GGN, CSMD3, CADPS, TNK2, LHPP, CTRC, ASB18, FBP2, FGF13, SCG3,
ZNF253, PLCH1, IGSF1, CTNND2, LAMA3, KCNIP1, ZNF35, ZNF383, GDI2, ZNF99, TREML2, DISP3, RBM19, FAM135B, CSN1S1, DNAH12, BMP10, RMDN1, IL21, SDR9C7, ZNF827, TBC1D8, GMPS, KCNA10, PCDH10,
LRRC14, OR8H2, RAD21L1, PKDREJ, ROR2, TRIM64B, EXOC3, HIVEP2, VANGL1, FRG2C, MMUT, STOX2, ZFYVE9, RAB37, MSR1, ZNF345, TSPOAP1, MYPN, OR4N4, KMT2A, PAQR4, NR4A2, MYO3A, MSLN, PLEKHA7,
ARL6IP4, RSPRY1, RFFL, ITGA3, ZNF189, KIF1C, PDE4DIP, IRX1, ZSCAN2, ABHD5, IGDCC3, WDR5, FNIP1
